Organism: Caenorhabditis elegans
Source: WormEnrichr library GO Biological Process GeneRIF Predicted zscore
Set type: genes predicted for the term from their co-expression with genes already linked to it

Genes (200):
let-756 H10E21.5 mef-2 mdt-15 ptp-1 gpb-1 T27F6.8 C34F6.10 nhr-4 tax-6 clp-4 F28C1.3 R02F11.2 kin-29 pmk-3 nhr-120 aat-5 hlh-30 nhr-45 attf-4 R06C1.6 ccch-1 unc-36 R11F4.1 Y43F8C.3
C14A4.12 ZC190.4 gmeb-1 fbxa-24 toe-4 unc-51 T01D3.3 nhx-4 unk-1 xbx-5 egl-44 zfp-1 daf-5 zip-2 F59B10.4 K09F6.9 lit-1 mrp-2 unc-94 K02A6.3 unc-13 vhp-1 siah-1 tub-2 cebp-1
atgp-1 W06H8.6 nhr-46 abts-3 sek-1 zip-9 nhr-19 lin-59 plc-1 nhr-88 pqn-48 coel-1 sta-2 fbxl-1 bam-2 cest-26 F46G10.2 Y54G2A.11 unc-2 nhr-3 vps-32.1 ipla-2 F21D12.3 ckr-2 nhr-49
R02F2.1 miz-1 syx-2 dip-2 unc-14 slc-25A29 ztf-22 ikb-1 K10C3.4 R05G6.10 lec-3 unc-103 frm-7 klc-2 F58D5.5 Y44A6C.1 unc-49 pef-1 T28B11.1 nrx-1 mfsc-1 M163.1 ephx-1 pry-1 spv-1
dmd-6 sea-2 ZK470.2 exc-7 F38B7.3 sem-4 pkc-1 mdl-1 daf-3 F53C3.5 ptp-3 unc-16 fmil-1 igeg-1 F32B5.6 Y54G2A.26 lite-1 shn-1 F37A8.5 M02E1.1 olrn-1 unc-9 R04E5.8 gid-2 nlg-1
srr-4 akap-1 hlh-11 mak-2 klp-4 bug-1 camt-1 ptl-1 tent-5 nadk-1 egl-8 ldb-1 ifbp-1 nhr-14 nhr-105 mnk-1 daf-4 F20D1.3 crim-1 myrf-2 nfki-1 jph-1 K09F5.6 hif-1 sup-37
unc-43 unc-108 nhr-1 tmem-184 sipa-1 unc-73 gpcp-1 K05F1.6 lpr-2 nep-26 ZC239.6 zfh-2 C18B12.4 adm-2 pes-4 cpna-5 jun-1 tps-1 lin-17 saeg-1 hda-4 ncr-1 scd-1 nep-11 lin-14
dlk-1 C24A8.6 T12A7.2 pde-4 daf-19 ZC443.3 lgc-39 exc-5 sma-9 T01E8.1 acs-17 mak-1 kpc-1 T13H5.1 M01H9.3 F26F12.3 atf-7 dyn-1 nhr-6 toca-1 aex-3 tpa-1 nhr-182 kin-1 unc-53

Gene set: digestive system development (GO:0055123)
